Organism: Homo sapiens
Source: Enrichr library Orphanet Augmented 2021
Set type: genes associated with a disease
Resource: http://www.orphadata.org/

Genes (101):
ABI3, ACAP1, ADAM8, ADGRG5, AKNA, APOBEC3D, APOBEC3G, ARHGAP25, ARHGAP30, ARHGAP45, ARHGAP9, ARHGDIB, CARD11, CCDC88B, CCR7, CD2, CD247, CD3D, CD3E, CD48, CD5, CD52, CD53, CD69, CD7,
CD74, CD79A, CD79B, CD96, CEACAM21, CORO1A, CXCR3, CXorf65, CYTIP, DEF6, DOCK2, FCMR, GPR174, GPSM3, GRAP, GRAP2, GVINP1, HCLS1, ICOS, IGHM, IKZF1, IL18RAP, IL2RB, IL2RG, INPP5D,
IRAG2, ITGB7, JAK3, JAML, LAPTM5, LCK, LTA, LTB, LY75, MAP4K1, MFNG, MS4A1, NCR3, P2RY10, PARVG, PCED1B, PDCD1, PIK3CD, PIK3CG, PLCB2, PRF1, PSTPIP1, PTPRC, PTPRCAP, RAC2,
RASAL3, RHOH, RIPK3, S1PR4, SASH3, SELL, SEPTIN1, SERPINB9, SH2D1A, SIRPG, SIT1, SKAP1, SLAMF1, SLAMF6, SP140, STAP1, TAGAP, TBX21, TMC8, TRAC, TRAF3IP3, TRAT1, TRBC1, TRBC2, UBASH3A,
ZAP70

Gene set: Persistent polyclonal B-cell lymphocytosis ORPHA:300324
